Organism: Saccharomyces cerevisiae S288C
Source: Gene Ontology annotations
Aspect: biological process
Evidence codes: IBA biological aspect of ancestor; IDA direct assay; IGI genetic interaction; IMP mutant phenotype

Genes annotated directly (9):
- STE14 (protein-S-isoprenylcysteine carboxyl O-methyltransferase): involved in, IMP PMID:2050108; IBA
- YPS1 (aspartyl protease): involved in, IGI with KEX2 (has input MF(ALPHA)1) PMID:2183521
- AXL1 (Axl1p): involved in, IGI with STE23 (has input MFA1) PMID:7569998; IMP (has input MFA1) PMID:7569998
- STE24 (zinc metalloprotease): involved in, IGI with RCE1 (has input MFA1) PMID:10825201; IMP (has input MFA1) PMID:10825201; IDA (has input MFA1) PMID:11581258; IGI with RCE1 (has input MFA1) PMID:11581258; 2 more
- RCE1 (CAAX prenyl protease): involved in, IGI with STE24 (has input MFA1) PMID:10825201; IMP (has input MFA1) PMID:10825201; IGI with STE24 (has input MFA1) PMID:11581258; IGI with STE24 (has input MFA1) PMID:9065405
- STE23 (metalloendopeptidase): involved in, IGI with AXL1 (has input MFA1) PMID:7569998
- STE13 (Ste13p): involved in, IDA PMID:6339075; IMP PMID:6339075
- RAM2 (bifunctional protein farnesyltransferase/protein geranylgeranyltransferase): involved in, IDA PMID:1763050; IBA
- KEX2 (kexin KEX2): involved in, IMP PMID:6430565

GO term: peptide pheromone maturation
The generation of a mature, active peptide pheromone via processes unique to its processing and modification. An example of this process is found in Saccharomyces cerevisiae.
Identifier: GO:0007323
Synonyms: pheromone processing
Parent terms: is a protein maturation
